ZNF697 (zinc finger protein 697)
Homo sapiens, TFLink, small- and large-scale evidence

Targets (138):
- ACACA (acetyl-CoA carboxylase alpha)
- ACER3 (alkaline ceramidase 3)
- ACKR2 (atypical chemokine receptor 2)
- ADA (adenosine deaminase)
- AGAP5 (ArfGAP with GTPase domain, ankyrin repeat and PH domain 5)
- AGMAT (agmatinase (putative))
- AKAP9 (A-kinase anchoring protein 9)
- ALDOA (aldolase, fructose-bisphosphate A)
- ANGEL1 (angel homolog 1)
- ANGPTL6 (angiopoietin like 6)
- AP1S3 (adaptor related protein complex 1 subunit sigma 3)
- ARHGAP11B (Rho GTPase activating protein 11B)
- ARMH3 (armadillo like helical domain containing 3)
- ARPC1A (actin related protein 2/3 complex subunit 1A)
- ATP9B (ATPase phospholipid transporting 9B)
- AURKB (aurora kinase B)
- BORCS6 (BLOC-1 related complex subunit 6)
- C1orf87 (chromosome 1 open reading frame 87)
- C6orf141 (chromosome 6 open reading frame 141)
- CARS1 (cysteinyl-tRNA synthetase 1)
- CASD1 (CAS1 domain sialic acid O acetyltransferase 1)
- CCDC40 (coiled-coil domain 40 molecular ruler complex subunit)
- CD160 (CD160 molecule)
- CDC37 (cell division cycle 37, HSP90 cochaperone)
- CDK4 (cyclin dependent kinase 4)
- CEACAM21 (CEA cell adhesion molecule 21)
- CENPV (centromere protein V)
- CFAP299 (cilia and flagella associated protein 299)
- CLDN23 (claudin 23)
- CNDP2 (carnosine dipeptidase 2)
- COL25A1 (collagen type XXV alpha 1 chain)
- COPS3 (COP9 signalosome subunit 3)
- COQ10A (coenzyme Q10A)
- CTNNA2 (catenin alpha 2)
- CWC25 (CWC25 spliceosome associated protein)
- CXXC1 (CXXC finger protein 1)
- DAGLB (diacylglycerol lipase beta)
- DAZAP2 (DAZ associated protein 2)
- DDX46 (DEAD-box helicase 46)
- DHTKD1 (dehydrogenase E1 and transketolase domain containing 1)
- DNAI4 (dynein axonemal intermediate chain 4)
- DRC2 (dynein regulatory complex subunit 2)
- DRC4 (dynein regulatory complex subunit 4)
- DUS2 (dihydrouridine synthase 2)
- EIF3F (eukaryotic translation initiation factor 3 subunit F)
- ESPN (espin)
- EXOSC2 (exosome component 2)
- FCHO2 (FCH and mu domain containing endocytic adaptor 2)
- FES (FES proto-oncogene, tyrosine kinase)
- FKSG49 (hepatocellular carcinoma-associated antigen HCA25b)
- FMN2 (formin 2)
- FRMD7 (FERM domain containing 7)
- GALNTL5 (polypeptide N-acetylgalactosaminyltransferase like 5)
- GC (GC vitamin D binding protein)
- GDI2 (GDP dissociation inhibitor 2)
- GDPD5 (glycerophosphodiester phosphodiesterase domain containing 5)
- GIT2 (GIT ArfGAP 2)
- GLG1 (golgi glycoprotein 1)
- GTF2I (general transcription factor IIi)
- GXYLT2 (glucoside xylosyltransferase 2)
- HAPLN2 (hyaluronan and proteoglycan link protein 2)
- HEBP2 (heme binding protein 2)
- IGSF21 (immunoglobin superfamily member 21)
- IL16 (interleukin 16)
- ILDR1 (immunoglobulin like domain containing receptor 1)
- ITIH3 (inter-alpha-trypsin inhibitor heavy chain 3)
- JHY (junctional cadherin complex regulator)
- KAT8 (lysine acetyltransferase 8)
- LIPA (lipase A, lysosomal acid type)
- LPGAT1 (lysophosphatidylglycerol acyltransferase 1)
- LTK (leukocyte receptor tyrosine kinase)
- LUZP1 (leucine zipper protein 1)
- LYN (LYN proto-oncogene, Src family tyrosine kinase)
- MAP4K5 (mitogen-activated protein kinase kinase kinase kinase 5)
- MB (myoglobin)
- MCTS1 (MCTS1 re-initiation and release factor)
- MED21 (mediator complex subunit 21)
- MIX23 (mitochondrial matrix import factor 23)
- MLST8 (MTOR associated protein MLST8)
- MTFMT (mitochondrial methionyl-tRNA formyltransferase)
- MTO1 (mitochondrial tRNA translation optimization 1)
- NAPSA (napsin A aspartic peptidase)
- NFYC (nuclear transcription factor Y subunit gamma)
- NLE1 (notchless homolog 1)
- NOL6 (nucleolar protein 6)
- NPAT (nuclear protein, coactivator of histone transcription)
- OR7A17 (olfactory receptor family 7 subfamily A member 17)
- PFAS (phosphoribosylformylglycinamidine synthase)
- PLA2G15 (phospholipase A2 group XV)
- PLA2G4C (phospholipase A2 group IVC)
- PMM1 (phosphomannomutase 1)
- PPIP5K2 (diphosphoinositol pentakisphosphate kinase 2)
- PPP1R42 (protein phosphatase 1 regulatory subunit 42)
- PTK2B (protein tyrosine kinase 2 beta)
- PTPN2 (protein tyrosine phosphatase non-receptor type 2)
- QSER1 (glutamine and serine rich 1)
- RB1CC1 (RB1 inducible coiled-coil 1)
- RFC1 (replication factor C subunit 1)
- RND1 (Rho family GTPase 1)
- RORA (RAR related orphan receptor A)
- RPL36 (ribosomal protein L36)
- SCN3B (sodium voltage-gated channel beta subunit 3)
- SDC4 (syndecan 4)
- SDHAF1 (succinate dehydrogenase complex assembly factor 1)
- SH2B3 (SH2B adaptor protein 3)
- SHOC1 (shortage in chiasmata 1)
- SLC22A11 (solute carrier family 22 member 11)
- SLC25A16 (solute carrier family 25 member 16)
- SLC6A1 (solute carrier family 6 member 1)
- SLFN12 (schlafen family member 12)
- SNAP25 (synaptosome associated protein 25)
- SPATS2L (spermatogenesis associated serine rich 2 like)
- SPEG (striated muscle enriched protein kinase)
- SPMIP10 (sperm microtubule inner protein 10)
- SSX7 (SSX family member 7)
- ST7L (suppression of tumorigenicity 7 like)
- STX4 (syntaxin 4)
- SYCE2 (synaptonemal complex central element protein 2)
- TGFB1 (transforming growth factor beta 1)
- TMEM98 (transmembrane protein 98)
- TNFRSF10B (TNF receptor superfamily member 10b)
- TNFRSF12A (TNF receptor superfamily member 12A)
- TNRC18 (trinucleotide repeat containing 18)
- TOP3B (DNA topoisomerase III beta)
- TRIM15 (tripartite motif containing 15)
- TRIM55 (tripartite motif containing 55)
- TRPM6 (transient receptor potential cation channel subfamily M member 6)
- TRPV1 (transient receptor potential cation channel subfamily V member 1)
- TTC1 (tetratricopeptide repeat domain 1)
- TTLL13 (tubulin tyrosine ligase like 13)
- TULP2 (TUB like protein 2)
- UMOD (uromodulin)
- UTP4 (UTP4 small subunit processome component)
- VOPP1 (VOPP1 WW domain binding protein)
- VPS39 (VPS39 subunit of HOPS complex)
- WNT8A (Wnt family member 8A)
- YEATS2 (YEATS domain containing 2)
- ZNF675 (zinc finger protein 675)
